HS665
Homo sapiens, Probes & Drugs

Targets (4):
- DRD2 (dopamine receptor D2): agonist; biochemical pActivity 6.35; cellular pActivity 6.06
- DRD3 (dopamine receptor D3): agonist; biochemical pActivity 6.55; cellular pActivity 6.28
- OPRK1 (opioid receptor kappa 1): agonist; biochemical pActivity 8.88; cellular pActivity 8.44
- OPRM1 (opioid receptor mu 1): agonist; biochemical pActivity 6.27; cellular pActivity 6.27
